Organism: Homo sapiens
Source: PANTHER Pathway, Enrichment Map gene sets

Genes (5):
ABAT, GAD1, CSAD, ALDH5A1, GAD2

Pathway: Gamma-aminobutyric acid synthesis
Identifier: P04384
